Nuclear ubiquitin ligase complex
Homo sapiens, Enrichr library Jensen COMPARTMENTS

Set type: proteins located in a subcellular compartment
Resource: http://compartments.jensenlab.org/

Genes (38):
ANAPC1, ANAPC10, ANAPC11, ANAPC13, ANAPC15, ANAPC16, ANAPC2, ANAPC4, ANAPC5, ANAPC7, BABAM2, BARD1, BMI1, BRCA1, BRCC3, BUB1B, CACUL1, CBX2, CBX4, CBX7, CBX8, CDC16, CDC23, CDC26, CDC27,
CUL7, PCGF2, PCGF6, PHC1, PHC2, PHC3, RBX1, RING1, RNF2, RNF222, RNF4, RNF7, UBE2C
